Organism: Mus musculus
Source: miEAA, miRWalk GO mature

microRNAs (2):
- mmu-miR-122-5p
- mmu-miR-466h-5p

microRNA set: GO0045086 positive regulation of interleukin 2 biosynthetic process
